# type I activin receptor binding

Organism: Homo sapiens
Source: miEAA, miRPathDB GO Molecular function mature

microRNAs (1):
hsa-miR-6749-3p
